Abnormal Visual Cortex Morphology MP:0000805
Mus musculus, Enrichr library MGI Mammalian Phenotype Level 4 2024

Set type: genes associated with a phenotype
Resource: http://www.informatics.jax.org/

Genes (10):
Arhgap33 Braf Cul3 Foxg1 Hivep2 LILRA3 Ppt1 Rem2 Tenm2 Tuba1a
